Phenotype: resistance to chemicals: increased (vanadate(3-))
Species: Saccharomyces cerevisiae S288C
Database: Saccharomyces Genome Database phenotype annotations
Parent terms: is a resistance to chemicals: increased

Genes whose perturbation gives this phenotype (1):
- CAX4 (dolichyldiphosphatase): null, classical genetics PMID:10024662; unspecified, classical genetics PMID:10024662
